positive regulation of neurogenesis
Mus musculus, miEAA, miRPathDB GO Biological process mature

microRNAs (4):
mmu-miR-27a-5p, mmu-miR-142a-5p, mmu-miR-3078-5p, mmu-miR-1948-3p
